Organism: Macaca mulatta
Source: Gene Ontology annotations
Aspect: molecular function
Evidence codes: IEA electronic annotation

Genes annotated directly (1):
- TGDS: enables, IEA

GO term: UDP-glucose 4,6-dehydratase activity
Catalysis of the reaction: UDP-D-glucose = H2O + UDP-4-dehydro-6-deoxy-D-glucose.
Identifier: GO:0050377
Parent terms: is a hydro-lyase activity
